Disease: acquired angioedema
Species: Xenopus laevis
Database: Alliance of Genome Resources disease annotations
Description: An angioedema that is characterized by an acquired deficiency of (C1-INH) caused by either consumption or inactivation.
Identifier: DOID:0080941
Synonyms: AEACEI; angioedema induced by ACE inhibitors
Parent terms: is a angioedema
Evidence codes: IEA electronic annotation

Associated genes (6):
- f12.L (coagulation factor 12 (Hageman factor) L homeolog): marker via orthology, IEA based on F12 (Hsa)
- f2.L (coagulation factor II, thrombin L homeolog): marker via orthology, IEA based on F2 (Hsa)
- f2.S (coagulation factor II, thrombin S homeolog): marker via orthology, IEA based on F2 (Hsa)
- f7.S (coagulation factor 7 (serum prothrombin conversion accelerator) S homeolog): marker via orthology, IEA based on F7 (Hsa)
- xpnpep2.L (X-prolyl aminopeptidase (aminopeptidase P) 2, membrane-bound L homeolog): implicated via orthology, IEA based on XPNPEP2 (Hsa)
- xpnpep2.S (X-prolyl aminopeptidase (aminopeptidase P) 2, membrane-bound S homeolog): implicated via orthology, IEA based on XPNPEP2 (Hsa)
